Organism: Canis lupus familiaris
Source: Gene Ontology annotations
Aspect: cellular component
Evidence codes: IBA biological aspect of ancestor; IEA electronic annotation

Genes annotated directly: part of, IBA; IEA (16):
A0A8I3Q5I9, RBMX2, A0A8I3N8H4, A0A8I3Q1Q0, SNRPE, A0A8I3P279, A0A8I3MN89, SF3B4, SF3A1, SF3B5, A0A8I3S472, A0A8I3NQJ9, HTATSF1, LOC111098242, SF3A2, SNRPA1

Genes annotated directly: part of, IBA (6):
SNRPB, A0A8I3NPH2, SF3B3, SF3A3, SF3B2, SNRPD2

Genes annotated directly: part of, IEA (7):
- SNRPG (small nuclear ribonucleoprotein polypeptide G)
- Canis lupus familiaris (dog) U2 spliceosomal RNA (ENSCAFG00030024001.1, ENSCAFG00040018030.1, ENSCAFG00845015976.1)
- SF3B1 (splicing factor 3b subunit 1)
- LOC100684393 (small nuclear ribonucleoprotein-associated proteins B and B')
- LOC119864825 (U2 spliceosomal RNA)
- U2SURP
- LOC119873509 (U2 spliceosomal RNA)

Complexes and other annotated entities (7):
- familiaris (dog) lncRNA (ENSCAFG00000047996.2, ENSCAFG00845023358.1): part of, IEA
- familiaris (dog) miRNA (ENSCAFG00000055043.1, ENSCAFG00845025378.1): part of, IEA
- familiaris (dog) miRNA (ENSCAFG00000058303.1, ENSCAFG00845004872.1): part of, IEA
- familiaris (dog) U2 spliceosomal RNA (ENSCAFG00030004818.1): part of, IEA
- familiaris (dog) U2 spliceosomal RNA (ENSCAFG00030004963.1): part of, IEA
- familiaris (dog) U2 spliceosomal RNA (ENSCAFG00040009431.1): part of, IEA
- familiaris (dog) U2 spliceosomal RNA (ENSCAFG00040014088.1): part of, IEA

GO term: U2 snRNP
A ribonucleoprotein complex that contains small nuclear RNA U2, a heptameric ring of Sm proteins, as well as several proteins that are unique to the U2 snRNP, most of which remain associated with the U2 snRNA both while the U2 snRNP is free or assembled into a series of spliceosomal complexes.
Identifier: GO:0005686
Synonyms: snRNP U2
Parent terms: is a spliceosomal snRNP complex
